# COLONIC ADENOCARCINOMA CELL

Organism: Homo sapiens
Source: Enrichr library TISSUES Curated 2025
Set type: genes or proteins expressed in a tissue or cell type
Resource: https://tissues.jensenlab.org/Search

Genes (79):
CDH17, SRSF1, ACOD1, ZG16, SLC25A3, TUBB, NDUFB9, ATIC, SULT1A1, DEAF1, BTN3A3, ITPA, WWOX, RNGTT, RPL9, UBE2V1, CTNNB1, PEX19, ABCE1, RPS15A, PGK1, GOLGA2, CD44, GAPDH, RPS3,
SUMO1, TYMS, CDK5RAP3, RPS6, CAMLG, CEACAM1, NIP7, NOTUM, RPS20, NOXA1, PTOV1, SLC11A2, RPS29, FOXH1, MRPL13, CARS2, ASMTL, RPS8, KIF18A, NR4A1, NANOS2, DDOST, ALAS1, PYGB, ABCB5,
CLIC5, IQCB1, EIF6, RPL3, ANXA2, TGM2, CDC20, IGF2BP2, ANXA13, ANXA7, CLDN7, SMAD2, EREG, B3GALT5, NCF2, B3GALT1, MRPL49, GTF2I, MYO10, RAN, RAP1B, RUVBL1, FTH1, SRP14, ASPM,
ADGRE5, UBE2S, KLHL18, UMPS
